Kinase: ACVR2A (activin A receptor type 2A)
Species: Homo sapiens
Database: KEA3, mentha library
Content: binding partners from mentha

Interacting proteins (32):
ACVR1, ACVR1B, ACVR2A, ACVRL1, BMP10, BMP2, BMP6, BMP7, DAAM2, DAXX, ENG, ERBIN, GDF2, GDF5, GINM1, HAVCR2, HEPACAM2, IGSF1, INHA, INHBA, INHBB, LDLRAD4, LRRIQ1, MAGI2, MRAP2,
PCDHAC1, PEG10, PTGER3, RNF11, SYNJ2BP, TGFBR2, TLR2
